# NCIH23

Organism: Homo sapiens
Source: Harmonizome dataset CCLE Cell Line Gene Expression Profiles
Set type: cell line
Association: gene-cell line associations by differential expression of gene across cell lines
Measurement: gene expression by microarray

High expression (430):
CT62, NCAPH, CRYGB, IL17RE, NOP2, CCL20, BRIX1, MTHFD1L, ZNF335, PNO1, DDX27, CELA2B, WNT2, UNC45B, CLCA3P, LATS1, WDR77, TEX261, ERCC6L, PHF20, TPM3, DDX20, LY6G5B, CLUH, KPNA4,
MLF2, MRPS5, NCAPD2, POLR1E, SNRNP200, MRPS30, ARL14, CRTC2, BCL6B, SACK1D, PRR23E, DAP3, C8orf74, DAPK3, WDR3, PKDREJ, SLC6A17, CDCA3, NOL10, PWP1, STRAP, HES7, TIPARP-AS1, GON4L, ARHGEF39,
WDR35, STOML2, ZNF221, TEAD4, SLC49A3, ZNF2, LOC100506446, NDUFS2, USP36, ABCG4, KIF4A, LOC286359, DDX47, EMG1, PBOV1, GPR25, LOC90784, TRPV5, TOMM5, CCT4, PRSS54, KATNA1, PSRC1, ACTR5, ASZ1,
USP5, MAP3K14, TIGAR, SIX5, WDR87, ST7L, ARMCX5, YJU2, EBNA1BP2, ADRM1, DCLRE1B, PNPT1, POLR2A, FAM209B, ILF2, FSCN2, VCP, OBP2B, AURKA, FZR1, DHX16, AOC2, TCF15, CLTA, CNTROB,
POLR2B, RNF167, DHX37, ANKRD39, GPATCH4, POLR1C, ISG20L2, THADA, NOP58, MRGBP, HYAL6P, ZNF417, ASPDH, DCLK3, SNAPC2, INTS3, HRH2, ENTREP3, EPOP, CGAS, LRPPRC, ZCRB1, PCDHGC5, LOC286114, FKBP4,
DRC3, DUSP12, NAGS, C1QTNF1, AP4B1, KRT32, FBXO27, ABCC12, GTPBP4, WRAP53, TAGLN2, CRH, IL27, TRBV7-8, HMX1, ABCA7, ZNF384, HCG4B, DENND5B, WDR70, HJURP, GBX2, YBX3, RNF151, KRTAP4-7,
HROB, LOC100506731, FCHO1, BMP5, PRMT5, RPP38, SH3GL1, STK11IP, FRMD8P1, SIRT6, MRPL51, ZYX, NUP155, GPX4, KIF2C, GNAI3, NR4A3, RBM28, GPS2, EIF5B, CCDC121, R3HDML, TRBV10-2, KLRC3, SFRP5,
TCHH, GTF3C2, EGR4, DUSP23, NFKB2, LOC253044, CSNK2B, MEIOC, HDGFL2, TGM6, CYP2A13, AMPD2, CENPO, ZBTB9, ABCF2, SRP72, INGX, OR2W1, NR4A2, STAB2, CSTF2, EFTUD2, RPL13P5, SLC38A12, KCNE2,
IPO4, SLC5A6, LGI2, TVP23A, ATP5PB, MMP25, GDAP2, SCAMP3, WARS2, KPTN, CSDE1, CACTIN, TSBP1, SPAG5, TTC27, KDM3A, YRDC, LAMTOR5, RPS6KB2, UTP14A, TMEM131, ZC3HC1, DHX57, PERM1, KLF14,
COMMD1, KRTAP3-1, SGO2, KCMF1, BCAS2, H2BC13, H4C7, SLC25A51, RBL1, DFFA, NUP107, GABARAPL3, TMEM220, OGFR, FAM174C, IFNW1, FAM50B, GPX5, ZYG11A, FSD1, AURKB, LAGE3, KPLCE, GEMIN4, C2CD3,
FOXM1, MTCL2, CLCC1, YARS2, FANCD2OS, GCFC2, UTF1, UBE2C, CPNE9, PPP1R11, MPHOSPH10, KRTAP4-9, AGFG1, GPN3, SMYD5, NUP88, CDC34, DLGAP5, CDRT15L2, FTCD, CATSPERZ, AKAIN1, GABARAPL1, TMEM52B, LOC729164,
NFS1, TPRKB, THOC1, UTP20, NT5C1B, IFT52, FLJ30679, GPR3, SLC45A1, SLC18A3, TMEM95, SLC25A44, RSPO4, FLNB-AS1, ZNF77, SYNDIG1L, GNL2, TRMT5, FAM53A, NDUFA9, IMMT, FXR2, NGDN, REG1CP, HSPA12B,
LAS1L, RNF25, RILP, LINC00301, DCDC2B, DKC1, NCOA7, LOC388882, CCT3, AUP1, VPS33A, RAE1, EIF6, CYP11B2, CD207, PDLIM2, OLIG3, FKBP6, ZP4, AKIRIN1, FLJ25758, CEBPZ, CTRL, PRAMEF11, KCNB1,
C1QTNF7, DPP9, RBM19, ADIPOQ, PFDN2, TAP1, ZBTB2, LOC100630918, TASOR2, PNMA3, LOC100506351, DDX23, SAMD15, PELP1, KRT71, ITFG2, ANO7, SF3B4, LATS2, AADACL2, NOL6, DPH2, FLJ35816, METTL21A, LOC100505666,
SYT6, CYP27B1, NAA10, MYCNOS, GSS, HEYL, PTH, MARCHF4, SEC14L4, FBXL19-AS1, DHX33, LINC00293, ADAM7, WNT8A, GKN1, HRC, SPOCK2, CFAP299, HCRT, SULT4A1, MEF2D, ITIH6, ZNF593, ATG101, RUSC1,
CTNNBL1, ADRA2B, USP21, NELFE, HJV, SBNO1, CIMAP1A, LIPT1, GPRC6A, CGRRF1, CCDC184, C3orf49, SHC1, KRTAP1-3, CENPA, PPP1R9B, REL, DUSP2, NOL7, CEP135, ABCF1, UBIAD1, CTAGE11P, TYW3, UBE2Q1,
ZFP64, IL9, AUNIP, RPP40, NUP35, KMT5B, EXOC1, ICMT-DT, EHMT2, F11, TRAJ28, FOXE1, PPP1CA, MGC27345, DHX8, B4GALT3, FOXJ2, UBB, ARF3, AFG2B, FBXO44, DNTTIP2, VNN3P, MSH2, LOC100506319,
PTCHD1, AAR2, ARMCX5-GPRASP2, CDC42BPG, IL17F

Low expression (157):
C1orf198 CCDC127 PKD2L2 TRAM1 DVL3 YEATS2 ADH4 METTL14 LINC01599 SOX5 UBR1 VPS13C MSMO1 C22orf31 FAM234A AK9 ELMOD2 SCOC NOAZFP ZNF835 STX17 SDCCAG8 MOGAT2 ASF1A SNX16
AFF1 PGD PHC3 PWWP2A RPS6 HS3ST4 NIPSNAP3A GDF9 CLCN3 CDKN2AIP KLHL24 ZFAND1 SP140L TMEM192 P2RX6 RMDN1 TBCCD1 LSS ATP11B ARFIP1 CERT1 INSIG2 RPS23 ZFPM2 GGPS1
PSIP1 UBE2W BPNT1 SOD1 FAM53B TTLL11 SEC62 HGSNAT DRC1 PLPP6 DNAJB11 TMEM50B TMEM41A STAU2 TEX36 RGS8 MACO1 LPCAT1 LOC100294362 ERVK13-1 RP2 TAPT1 ENTPD4 DLG1 TMEM184C
MST1L DTWD1 ZNF662 EDEM3 ELOC ZNF619 KRTAP4-11 CPNE3 PDCD6 FBXO8 SCAMP1 PHF2 ABHD18 HLA-F-AS1 NDUFS6 FBXL5 ADIRF NAA11 PDCD4 FBXW7 SH3BP2 MFAP3 LOC149373 DAP PXT1
GASK1A PEX2 NAV2-AS4 MARCHF9 CIDEC OXR1 MAU2 SLC33A2 PLB1 ZNF792 CDC37L1 RNF170 DENND4C PCDHB12 USP38 ERLIN2 NIPAL3 LCE1B SST ABL1 ELF2 PLEKHA2 COG6 STOML1 ZNF491
SLC26A9 MAVS MYNN CCN6 FAM20B MINDY2 TOPORS RAB14 ARL8A ANKRA2 SORCS3 POLR1HASP TERF1 ODAPH MRFAP1L1 ATOSA CYB5B SENP2 RANBP6 CEACAM7 AGPAT3 CHST9 AP2M1 GSKIP HDDC3
TRIM38 SCP2 ZMIZ1 EIF4A2 MRPL36 TSPYL1 UFL1
